Transcription factor: PAX9 (paired box 9)
Species: Homo sapiens
Database: DoRothEA, low-confidence levels D and E
Confidence scale: A (highest, curated) to E (lowest, predicted from motifs or co-expression)

Confidence E, positive mode of regulation (470):
A2ML1, AADAT, ABCD4, ABHD17C, ABLIM1, ABLIM2, ACSS2, ACTN2, ACVR1, ADAP1, ADAR, ADGRD1, ADGRF3, ADGRG1, ADORA1, ADORA2B, AGBL5, AGPS, AHRR, AKT2, ALKBH5, AMIGO3, AMN, ANGPTL4, ANHX,
ANKRD26, ANKS1A, ANO5, ARHGEF33, ARL1, ARMC9, ASMTL, ATG16L1, ATP1A4, ATP2A2, ATP2C1, AXL, B9D2, BCAR3, BEST3, BFSP1, BLNK, BLTP3A, BRMS1L, BRWD3, BUD13, C12orf76, C18orf63, C1QA, C1QTNF1,
C2CD4C, C3orf80, C6orf132, CACNG5, CADPS, CALM1, CALML3, CAMTA1, CAPN1, CARD11, CASTOR3P, CCDC177, CCDC190, CCDC88C, CD24, CDC20, CDH11, CDON, CDS1, CDV3, CEACAM5, CECR2, CENPI, CEP44, CFAP20DC,
CFAP43, CHRDL1, CLCA4, CLCN3, CLEC6A, COG3, COL1A1, COX4I2, CP, CPLX1, CPNE6, CRCP, CRNN, CRTAM, CRYBG1, CSNK1G2, CTDP1, CTPS1, CTU1, CWC22, CXXC1, CYB5R2, CYFIP1, CYP2A7, CYSRT1,
CYSTM1, DAOA, DAPK1, DCAF6, DDX19A, DDX19B, DDX43, DEFB129, DHDDS, DHRS13, DHX30, DLL3, DMPK, DPH1, DPP4, DSTN, DTX2, DUSP9, DYNC2I2, ECM1, EFCAB5, EHF, EIF3I, EIF5B, EPN3,
ERN2, ERO1B, ETFBKMT, EYA2, FAM124A, FAM151B, FAM9C, FASTKD2, FBXW11, FCRLB, FGF16, FGF2, FKBP10, FLRT1, FLVCR1, FLYWCH1, FOXD3, FOXN1, FOXRED1, FREM1, FRMD3, FSTL4, FUT6, FYB2, FZD7,
FZR1, G0S2, GAD1, GADD45B, GARIN1B, GDNF, GLS2, GLT1D1, GMPR, GORASP2, GPR87, GPRIN2, GPT2, GPX1, GRAMD1A, GRHL2, GRIK3, GRINA, GSTA4, GSTZ1, GTF2H2, GTF2H4, HAUS6, HCFC1R1, HEXD,
HEYL, HHATL, HK1, HNRNPF, HOXA11, HOXB7, HOXC11, HROB, HS1BP3, HSF4, HTT, HYAL1, IARS1, ICAM2, IDO2, IER3, IFNW1, IL20RA, IL3, IL31, ING1, INHBC, IRF6, JUND, KALRN,
KCNK10, KCNN1, KCTD15, KDM4C, KDM5B, KIAA1217, KIF1A, KLF13, KLK11, KLK12, KLK13, KLK6, KRT13, KRT4, KRTAP2-3, LCTL, LFNG, LHX6, LIMS1, LIPH, LMO7, LONP2, LRFN3, LRRC56, LRRTM2,
LY86, MAGEB1, MAL, MARCHF2, MATCAP2, MC1R, MCM6, MED27, MEGF11, METTL13, MGAT4D, MICAL2, MICAL3, MIER2, MISP3, MMP19, MMP24, MMS19, MORF4L1, MORN4, MOV10L1, MPZL3, MRGPRX3, MS4A8, MUC21,
MUCL3, MYBPC1, MYH7B, MYOC, MYRF, NBPF4, NBPF6, NCOA4, NEBL, NFE2L2, NGLY1, NINL, NIPSNAP3A, NKAIN2, NLRC5, NOS1, NPY, NQO2, NR1I2, NRP2, NSUN3, NTN1, OFD1, OR52D1, OR5B3,
OSBPL6, P3H4, PAK1, PASK, PDCD2, PDCL2, PDE6B, PDK3, PDLIM7, PGS1, PHTF2, PITX1, PKM, PKNOX1, PKP3, PLEKHA7, PLEKHF1, PLEKHS1, PLSCR4, PNMA3, PNMA5, POLK, POMT2, PPP1R10, PPP1R3B,
PPP5D1P, PRDM8, PRKRIP1, PRMT9, PRSS3, PSPH, PTAFR, PTK6, PTPDC1, PTPRC, PUS1, QSOX2, RAB11FIP5, RAB25, RAB31, RAB3A, RABGGTA, RAPGEF5, RBM23, RCOR3, RGS2, RHBDL1, RHCG, RHOBTB1, RNF103,
RNF144A, RNF149, RNF157, RNF187, RNF223, RNF31, RNPS1, RPA4, RPH3A, RPL17-C18orf32, RPL19, RPL39L, RPS6, RPUSD3, RRP12, S100A2, SAMM50, SCEL, SCGB2A1, SCRIB, SCUBE2, SDR16C5, SEC16A, SEC61A1, SEC61G,
SELENOI, SEMA3E, SEPTIN4, SERPINB13, SH2D4B, SH2D5, SIGLECL1, SIX2, SLBP, SLC15A4, SLC23A2, SLC25A36, SLC29A3, SLC35E2B, SLC47A2, SLC4A1AP, SLC6A13, SLC8B1, SLFN12L, SMAD7, SMIM14, SMIM15, SMIM7, SMKR1, SMPD3,
SNAPC1, SNTB1, SNX25, SOCS5, SOX7, SPACA1, SPINK5, SPRR2A, SPRR3, SPZ1, SRL, SSBP1, SSPOP, SSU72, STING1, STN1, SULT1B1, SULT2B1, SYNGR1, TAAR2, TAB1, TBL2, TCF24, TEPSIN, TESK1,
TEX101, TEX22, TFAP2A, TFAP2C, TFEB, TGFBR1, TGFBRAP1, TGM3, THAP3, TIMM23B, TMC5, TMEM120A, TMEM132C, TMEM156, TMEM184A, TMEM218, TMEM237, TMEM242, TMEM38A, TMEM44, TMEM91, TMOD3, TMPRSS11B, TMPRSS11D, TMPRSS2,
TMUB1, TNFRSF13C, TP63, TRAP1, TRAPPC10, TRAPPC2, TRIM26, TRIM28, TRIM29, TRIM67, TRMT1, TRMT61B, TRPM2, TSPAN8, TSPO, TTC6, TUBB3, TXNDC9, UBR2, UBTD1, UGT3A1, UIMC1, UMAD1, UNC13A, UPF3A,
USB1, USP18, UXS1, WDR18, XPNPEP1, XTBD1, YWHAZ, ZBTB17, ZBTB18, ZBTB20, ZC3H18, ZFP36L1, ZNF267, ZNF34, ZNF558, ZNF567, ZNF695, ZNF75A, ZNF862, ZSCAN5A
